ERF2 binding targets
Arabidopsis thaliana, Plant Cistrome DAP-seq (O'Malley et al. 2016)

Family: AP2EREBP
Product: ethylene responsive element binding factor 2
GEO sample: GSM1925096
Assay: DAP-seq on PCR-amplified, unmethylated leaf genomic DNA
Peaks: 1723
Target rule: peak summit from 1,000 bp upstream to 200 bp downstream of the gene start

Genes with a peak near their start (672):
2-Cys Prx B, AACT1, AAE14, ABCB29, ABCG12, ABI5, ABO5, ACD11, ACR11, AFH14, AGO2, AGP23, AK-LYS1, AKR2, ALKBH2, ALN, AMT1;3, AMT1;4, ANT1, AOX1A, AR401, ARIA, ASA1, AT1G01453, AT1G01760,
AT1G02370, AT1G03020, AT1G03022, AT1G03150, AT1G04445, AT1G04930, AT1G04945, AT1G06925, AT1G08165, AT1G08270, AT1G08280, AT1G09730, AT1G10770, AT1G11540, AT1G11630, AT1G11640, AT1G11930, AT1G12030, AT1G12630, AT1G13610, AT1G13820, AT1G14780, AT1G14810, AT1G15125, AT1G15810,
AT1G16310, AT1G18270, AT1G18680, AT1G19490, AT1G19680, AT1G19960, AT1G20290, AT1G21520, AT1G23390, AT1G25275, AT1G26100, AT1G27050, AT1G29660, AT1G31410, AT1G33100, AT1G33250, AT1G33290, AT1G33415, AT1G33840, AT1G34040, AT1G34315, AT1G36150, AT1G36745, AT1G44224, AT1G44920,
AT1G47271, AT1G47310, AT1G47497, AT1G48200, AT1G48210, AT1G48570, AT1G48750, AT1G48870, AT1G51370, AT1G51550, AT1G51580, AT1G52220, AT1G52320, AT1G52750, AT1G55880, AT1G55890, AT1G56060, AT1G56180, AT1G57770, AT1G62422, AT1G64140, AT1G64142, AT1G64618, AT1G64620, AT1G65070,
AT1G65080, AT1G65230, AT1G65950, AT1G66820, AT1G67470, AT1G68500, AT1G70650, AT1G71180, AT1G71370, AT1G71850, AT1G72340, AT1G73050, AT1G73550, AT1G74240, AT1G74730, AT1G74929, AT1G75000, AT1G75335, AT1G77480, AT1G78760, AT1G78990, AT1G79870, AT1G80060, AT1G80720, AT1G80831,
AT2G01020, AT2G01021, AT2G01023, AT2G01480, AT2G01720, AT2G02061, AT2G02400, AT2G02410, AT2G04090, AT2G04390, AT2G08986, AT2G13440, AT2G14860, AT2G16510, AT2G16586, AT2G17670, AT2G18200, AT2G19572, AT2G20360, AT2G21190, AT2G21690, AT2G21700, AT2G23070, AT2G23672, AT2G24060,
AT2G24410, AT2G25760, AT2G25800, AT2G28460, AT2G28600, AT2G28990, AT2G29810, AT2G31018, AT2G31410, AT2G31920, AT2G32415, AT2G32600, AT2G32630, AT2G33180, AT2G33550, AT2G33847, AT2G34360, AT2G34530, AT2G34970, AT2G35540, AT2G35920, AT2G36130, AT2G36210, AT2G37000, AT2G38330,
AT2G40765, AT2G41120, AT2G41130, AT2G41225, AT2G41760, AT2G43780, AT2G45460, AT2G45920, AT2G46900, AT2G47250, AT2G47530, AT2G47960, AT2G48080, AT2G48130, AT3G01060, AT3G01340, AT3G01620, AT3G01630, AT3G01705, AT3G01720, AT3G02530, AT3G02740, AT3G02760, AT3G02930, AT3G03150,
AT3G03160, AT3G03180, AT3G04650, AT3G04890, AT3G05570, AT3G05937, AT3G06142, AT3G06390, AT3G06470, AT3G07910, AT3G08630, AT3G08640, AT3G09060, AT3G09410, AT3G09430, AT3G09585, AT3G09980, AT3G10526, AT3G10680, AT3G10986, AT3G11591, AT3G12345, AT3G13740, AT3G14120, AT3G14740,
AT3G16300, AT3G17152, AT3G18230, AT3G18310, AT3G19630, AT3G21215, AT3G21755, AT3G22980, AT3G23940, AT3G25580, AT3G26130, AT3G26610, AT3G26630, AT3G26700, AT3G27416, AT3G27420, AT3G28330, AT3G29300, AT3G30456, AT3G41761, AT3G41762, AT3G41768, AT3G41979, AT3G42660, AT3G43250,
AT3G44400, AT3G44830, AT3G45110, AT3G45443, AT3G45490, AT3G45770, AT3G45880, AT3G47070, AT3G48800, AT3G48810, AT3G50140, AT3G50270, AT3G50790, AT3G52470, AT3G52765, AT3G52860, AT3G54510, AT3G55680, AT3G55690, AT3G56920, AT3G57700, AT3G58020, AT3G58140, AT3G58440, AT3G58450,
AT3G58470, AT3G58480, AT3G58600, AT3G58610, AT3G58760, AT3G58795, AT3G59068, AT3G60200, AT3G60270, AT3G60410, AT3G60980, AT3G61010, AT3G61790, AT3G62200, AT3G62710, AT3G63400, AT4G01995, AT4G02200, AT4G02370, AT4G02655, AT4G02760, AT4G02820, AT4G03100, AT4G03620, AT4G03950,
AT4G04925, AT4G07950, AT4G08580, AT4G09690, AT4G11870, AT4G12240, AT4G13010, AT4G13720, AT4G14226, AT4G14820, AT4G15030, AT4G15885, AT4G15890, AT4G15980, AT4G16215, AT4G16260, AT4G16748, AT4G19150, AT4G19400, AT4G19940, AT4G20760, AT4G25070, AT4G25410, AT4G26600, AT4G27530,
AT4G28020, AT4G31010, AT4G31810, AT4G32250, AT4G33930, AT4G33940, AT4G36010, AT4G37380, AT4G38552, AT4G38560, AT4G39570, AT4G39986, AT5G02815, AT5G02960, AT5G03380, AT5G03660, AT5G04970, AT5G05370, AT5G06210, AT5G06280, AT5G06810, AT5G07135, AT5G07140, AT5G08770, AT5G08780,
AT5G09560, AT5G09655, AT5G10340, AT5G16235, AT5G16860, AT5G17070, AT5G17630, AT5G19050, AT5G19300, AT5G19370, AT5G19900, AT5G20060, AT5G20370, AT5G21970, AT5G22870, AT5G23250, AT5G24000, AT5G24480, AT5G24490, AT5G24593, AT5G24690, AT5G25070, AT5G25080, AT5G25800, AT5G26330,
AT5G26840, AT5G26890, AT5G27330, AT5G27340, AT5G27390, AT5G27400, AT5G27410, AT5G27510, AT5G27980, AT5G27990, AT5G28615, AT5G31412, AT5G38360, AT5G40645, AT5G41760, AT5G41940, AT5G42420, AT5G43960, AT5G45200, AT5G45700, AT5G47690, AT5G49138, AT5G49840, AT5G51440, AT5G53440,
AT5G53895, AT5G55060, AT5G55580, AT5G55600, AT5G56670, AT5G57410, AT5G57890, AT5G58480, AT5G59770, AT5G59970, AT5G60460, AT5G60548, AT5G60820, AT5G61412, AT5G62080, AT5G62200, AT5G62370, AT5G64320, AT5G65550, AT5G67010, AT5G67020, AT5G67170, AT5G67290, AT5G67411, AT5G67430,
ATCHX8, ATERDJ3A, ATGSTF13, ATH9, ATPUP13, ATRER1C1, ATRPAC42, ATZW10, AUG7, B73, BAM6, BBX16, BSK1, bZIP16, CalS7, CAT5, CCS, CDC48C, CIPK18, CKA3, CKX3, CKX7, CLC-E, CLH1, CLPB3,
CLV1, CMT2, COL5, CPNIFS, CPSF73-II, CSD2, CSLB01, CYP38, CYP71B21, CYP97B3, DEAR2, DER2.1, DI21, DRS1, DRT102, E2F3, EDA4, EIF2, ELF9, ELO3, emb1473, emb1796, EMB2219, EMB2421, EMB3143,
ENODL16, ENODL17, ENODL18, ENODL19, ENODL2, ENODL7, EPS1, ERF71, EXL2, EXO84B, EXPA9, EYE, FBA4, FEI1, FHIT, FHY1, FIP1, FLU, FOLT1, FRI, GA3OX4, GAD2, GAF1, GAMMA-TIP, GAUT3,
GEM, GIK, GlcNAc1pUT1, GLT1, GPP1, GRIK2, GSL1, GSTF10, GSTU13, GTE8, GulLO4, HIT3, HK5, HKL1, HLS1, HMA5, HRD, HSP1, HVA22K, IAA7, ILP1, KCS11, KT5, LACS6, LBD11,
LFR, LOH1, LPA3, LPPbeta, LRX3, LSP1, LST8-1, LSU1, LUL2, LUL4, LWD2, MAML-4, MDAR1, MED22B, MGT4, MIF3, MIR777, MIR845a, MKK5, MLO13, MPK6, MS5, NAC015, NAC050, NAC070,
NBP35, NCED3, NF-YC7, NHL3, NIC2, NPX1, NRAMP1, NRAMP3, NRT1.1, NTRA, NTRB, OEP6, OFP12, OGG1, OLEO2, ORG1, ORP1A, OSM34, OTC, OTP43, PABN1, PAC, PAD2, PAM68, PAP22,
PAP23, PCFS4, PDF1.2, PDIL5-1, PDLP7, PDV1, PERK3, PEX13, PFN2, PHB4, PHOT2, Phox4, PIN1, PIPK11, PME3, PME38, PP2-A1, PP2-B1, PPa6, PRMT10, PRORP2, PRR7, PSAD-2, PSAH-1, PSAH2,
PSKR2, PTP1, PYL13, PYL7, PYRB, RABA4B, RAP2.9, RARE1, RBL1, RFNR1, RHA3A, ROS3, RPA2, RPE, RPL3B, RPT6A, RSR4, RSW10, SAR1, SAUR21, SCO1, SDH2-2, SDN1, SHW1, SIEL,
SIGF, SIR, SK20, SKOR, SNRK2.1, SOS5, SP1L4, SPL2, SPPL4, SPPL5, SQE2, STT3A, SUS2, SUVR4, SYNC1, SYP42, TAF15b, TAFII21, TAPX, TERT, Tic20-I, TIM9, TIP, TMN7, TOC159,
TOM22-V, TOM40, TOM7-2, TRM10, TRM25, TRXF1, U11/U12-31K, UBC28, UBP7, UDG4, UGE2, UMAMIT44, VIP4, WIN1, WRKY38, XPO1A, XT1, XTH12, XTH24, XXT3, XXT4, Y14
